microRNA set: modulation by host of symbiont transcription (GO:0052472)
Species: Homo sapiens
Database: miEAA, GO Annotations indirect mature

microRNAs (12):
hsa-miR-125b-2-3p hsa-miR-151a-3p hsa-miR-192-5p hsa-miR-212-3p hsa-miR-215-5p hsa-miR-324-5p hsa-miR-335-3p hsa-miR-382-5p hsa-miR-4457 hsa-miR-4773 hsa-miR-513b-5p hsa-miR-92a-3p
